developmental and epileptic encephalopathy 99
Danio rerio, Alliance of Genome Resources disease annotations

A developmental and epileptic encephalopathy characterized by onset of seizures in early childhood that has material basis in heterozygous mutation in the ATP1A3 gene on chromosome 19q13.

Identifier: DOID:0070385
Synonyms: DEE99; early infantile epileptic encephalopathy 99
Parent terms: is a autosomal dominant disease; is a developmental and epileptic encephalopathy
Evidence codes: IEA electronic annotation

Associated genes (2):
- atp1a3b (ATPase Na+/K+ transporting subunit alpha 3b): implicated via orthology, IEA based on ATP1A3 (Hsa)
- atp1a3a (ATPase Na+/K+ transporting subunit alpha 3a): implicated via orthology, IEA based on ATP1A3 (Hsa)
